Organism: Homo sapiens
Source: Probes & Drugs

Targets (4):
- MAOA (monoamine oxidase A): biochemical pActivity 4.8
- MAOB (monoamine oxidase B): biochemical pActivity 5.28
- ACHE (acetylcholinesterase (Yt blood group)): biochemical pActivity 4.97
- BCHE (butyrylcholinesterase): covalent; biochemical pActivity 6.01

Compound: PD168452
